microRNA set: smooth muscle cell differentiation
Species: Homo sapiens
Database: miEAA, miRPathDB GO Biological process mature

microRNAs (30):
hsa-miR-200a-3p, hsa-miR-23b-3p, hsa-miR-140-5p, hsa-miR-9-5p, hsa-miR-184, hsa-miR-185-5p, hsa-miR-199a-5p, hsa-miR-199a-3p, hsa-miR-199b-5p, hsa-miR-101-3p, hsa-miR-203a-3p, hsa-miR-885-5p, hsa-miR-200c-3p, hsa-miR-204-5p, hsa-miR-6826-5p, hsa-miR-4750-3p, hsa-miR-30a-3p, hsa-miR-181a-5p, hsa-miR-524-5p, hsa-miR-29b-3p, hsa-miR-200b-3p, hsa-miR-145-5p, hsa-miR-29c-3p, hsa-miR-5591-3p, hsa-miR-410-3p,
hsa-let-7b-5p, hsa-miR-126-3p, hsa-miR-106a-5p, hsa-miR-429, hsa-miR-660-5p
